# MP_INCREASED_FREQUENCY_OF_PARADOXICAL_SLEEP

Organism: Mus musculus
Source: MSigDB 2026.2.Mm, Mammalian Phenotype Ontology

increased incidence or duration of the sleep stage in which dreams occur and the body undergoes marked changes including rapid eye movement, loss of reflexes, and increased pulse rate and brain activity

Members (5):
Adcy3, Hcrt, Mbnl2, P2rx7, Tfap2b

Exact source: MP:0012287
